Organism: Homo sapiens
Source: Harmonizome dataset GeneRIF Biological Term Annotations
Set type: biological term
Association: gene-biological term associations from literature-supported statements describing functions of genes
Measurement: association by literature curation

Genes (10):
DKK1, ELN, HSP90B1, KIF11, KTN1, MYH7, NHEJ1, PLCZ1, SFTPA1, XRCC4

Gene set: heads
